IKZF2 (IKAROS family zinc finger 2)
Homo sapiens, ChEA3 tissue library, other lower GI

Content: genes co-expressed with the factor in samples of this tissue

Co-expressed genes (299):
PIKFYVE, BTAF1, RAD54B, SECISBP2L, RP11-639F1.3, TTC21B, ANK3, AC104651.3, POC1B, SLF2, ABCA12, PPP4R2, RP11-191H23.1, NEBL, FAM169A, TECTB, MFSD6, USP53, KRR1P1, SLC16A1, PKHD1L1, ITGB8, FSBP, BNIP3L, ANAPC4,
CMYA5, FAM185BP, PLCB1, LONRF3, ZNF737, CTD-2062A1.2, DUTP2, NFIB, MPZL2, SNRPGP4, SMAD9, GSAP, RANBP17, OR11A1, BMPR1B, CEP70, ZMYM2, AC010091.1, NEK1, SLAIN1, XPR1, GALNT4, HIBCH, USP9X, IGSF11,
PDZD8, KATNBL1, EHF, MARK1, STRBP, FBXO28, ZNF626, ROS1, LMBR1, PTPN4, AF196972.3, TMTC3, ADAM22, AC006116.13, PTPRG, SOX5, FSD1L, ZNF253, PPM1L, RP11-673D15.7, BCKDHB, BNIP3P4, HS6ST3, HNRNPR, ZNF572,
THUMPD1, LYPLA1, PRKAA2, AKAP19, ZDHHC2, REPS2, SPRY3, RFC5P1, BAG5, ALG10B, SH3YL1, AC007000.10, NUP153, CEACAMP2, ATG12P2, ZNF652, RUFY2, MPPED2, CTD-3018O17.6, RP11-55K22.2, SLC16A6, BARD1, TIGD2, AK4, PABPC1P7,
STEAP4, MERTK, RP11-597D13.7, TAS2R19, NAALADL2, ANGEL2, RP11-460N11.2, TASOR, ZNF680, GGTA1P, NT5DC3, TLK1, INSL4, RPL7L1P10, ST3GAL6, GFM2, ALCAM, RPSAP72, PLCH1, AC010975.2, KIAA0232, KLF8, VPS8, RXFP1, PGBD2,
CARF, TRPM6, PLEKHF2, ZNF93, TRIM33, TEX35, TIMM9P2, ZNF662, MPHOSPH9, RP3-425C14.6, GOLGB1, RP11-342L8.2, NAP1L4P3, HSPE1P26, GJB6, RP11-382A18.3, AC139103.1, PCMTD1, RP11-995C19.2, AMD1, SLC25A40, BNIP3P17, ASB4, GGNBP1, CNTN3,
MAP2K6, ZNF441, TFPI2, KLHL31, SNX30, TM9SF3, ACSL3, CHORDC1, CDC42SE2, COL25A1, RP11-749H20.3, RP11-271K11.5, DEFB104B, BNIP3P39, SNAPC3, AC026348.1, LECT2, KCNV1, EPS15, HOOK3, GPR180, OR2B8, RPS29P28, SULT1C5P, CDH12P2,
PMP2, KBTBD3, FAM120C, RP1-224A6.8, TSNAX-DISC1, PAPOLA, TECRL, VPS37A, UBE2D2, PUS7L, ZNF597, CYCSP40, RIC8B, ZPBP2, AC092664.1, MIOS, PIGN, MTND2P14, HACE1, SLC4A7, TMEM260, BRWD1, WFDC11, MTMR7, UGGT2,
MON2, TPRXL, ZMYM5, TOGARAM1, AACSP1, RP11-454P7.1, CEP85L, MTCO1P19, MAP2K4P1, FRYL, RP11-210N13.1, AL596220.1, RANBP2, DYNC2LI1, NDUFB1P2, RPS6KC1, MAN1A2, EFCAB7, DGKH, BNIP3P10, SLC12A6, RP11-313J2.1, SRPK2, TRAPPC6B, SLC35B3,
PTAR1, COPS2, ARFIP1, NUDT13, RNGTT, EBLN2, DELEC1, BROX, GK5, PTBP3, AC005539.2, BIRC3, TAS2R31, OR9Q1, MYSM1, BNIP3P24, TEX56P, ETAA1, USP37, BNIP3P26, TLCD4, TAS2R20, NEMP2, SPATA31G1, DEFB104A,
ZNRF2, NPIPB9, CTD-2195M15.1, FCF1P3, XPO1, ZNF638, RPL7P39, CLHC1, WDSUB1, ZNF443, CEP350, AP002962.1, AADACL3, TMEM170B, ZNF493, PPIP5K2, N4BP2L2, RABGAP1L, THOC1, ZNF37BP, SCAF11, RP11-798G7.4, SERINC5, TCAIM, HOOK1,
RP11-29O13.1, RP11-453E17.4, DEFB122, DNAH8, DNAJA1P6, ZNF29P, RP11-193I22.2, CTC-455F18.3, AC000367.1, RP11-400K9.2, TAS2R15P, GRHL2, BNIP3P16, LONRF1, SLC15A2, CDC14A, IQCF3, CBR4, RMI1, PDE6C, MTR, PHIP, LRRC1, PEX3
